RFX5 (regulatory factor X5) (part 2 of 3)
Homo sapiens, GTRD 20.06

Method: at least one ChIP-seq meta-cluster of the factor in the promoter, -1000 to +100 bp from the transcription start site

Bound genes, continued:
SIX3-AS1, PHKB, ZNF91, ABCA4, PSMA2, VPS25, BX284668.6, NIBAN2, LRRC3-DT, MICOS10-DT, SLFN12, ENSG00000263307, RHOG, HOOK2, HSF2, EIF4E, FBXL8, ABR, ADORA2A, METTL25, AL132801.1, ENSG00000233902, H2AC6, LAMB2, MYSM1,
TTC41P, AC015936.2, ETV2, AC022098.2, SRPRB, FALEC, ZKSCAN4, AC004771.4, MAEA, DENND4A, POLD4, CNOT1, PIGX, PAPOLG, ENSG00000177337, AASDHPPT, PGP, HLA-DQA1, MXD4, BPTF, MCF2L, LETM2, FN1, LAMTOR1, SPOPL,
ENSG00000234494, TEDC1, SRP54, FTL, TUBB2A, ENSG00000280265, ODF2, CBX3, NDUFS8, ZBTB7B, MIR3190, NOC4L, ING5, TSC22D3, ENSG00000237864, MED25, OCIAD2, EIF2B2, ENSG00000273596, ZBTB35, RPS2P46, ENSG00000272921, RPL34, ENSG00000196096, SDAD1,
AP1G1, MRTFA, MINDY2, ENSG00000260156, FDXR, ZNF385A, PI4KA, NFKBIL1, SRFBP1, DKKL1, TRMT61B, USO1, GLUD1P3, CRYGS, KDM4A, CREBZF, LINC02525, DNAJC12, PANK2, PLAU, ANAPC13, PALB2, RPL35A, SIVA1, ALG13,
SNRNP27, WARS2, SOCS3, AD000671.3, CORO7, THEM6, BOD1L1, BTG3-AS1, RP9P, CABIN1, ZNF461, SMAD3, TMEM147-AS1, ZNF641, VIRMA-DT, TRAIP, AL035420.3, CNPY4, XRN1, MTHFD1, ENSG00000230438, SLC12A4, ETFA, ENSG00000228933, AC008443.4,
ACAD10, EXOC6B, RNF14, IL3RA, ZNF222, RAG1, ITM2C, IGF2BP3, DHRS13, BFAR, USP9X, ARF4, DERL3, UBP1, FXR2, SPATA20, GPX4, ARHGEF19, ZNF696, CCPG1, ENSG00000226822, NUS1, GRHL2, AAMP, GMDS,
TLCD3B, GOLGA2, SF3B3, NEU3, CCNJ, TMBIM6, ANGEL2, RFX2, ENSG00000241907, AP2A1, EIF4G1, ZBTB33, CSE1L-DT, WDR47, RNA5SP456, ATF2, OPTN, ZNF654, LRRC20, TMEM147, TMEM53, NFU1, RNF144B, TAF9B, TGFBI,
MIR3195, ENSG00000256825, RBM28, PIGA, AL034428.1, SGO1, SPACA9, POLR2M, EXPH5, GLOD4, CTNND1, STXBP1, IFIT1, ZBTB20, FAM117A, HLA-DQB2, CRTC3, ULBP1, DNAH6, USP5, CARD19, CRTC3-AS1, RN7SL2, FNIP2, TAX1BP1,
AL392046.1, WDR93, SPTAN1, ENSG00000254842, CELF1, BCAS1, PARD6A, ENSG00000258256, ENSG00000249494, JRKL, RPLP2, CYP1B1-AS1, ENSG00000230866, TOR1A, NLK, IGF1R, ARSB, CTNNA1, RNF44, NRP1, LRRC28, PRSS27, SH2D5, INTS8, TMED7-TICAM2,
MIR4479, SEZ6L2, DGLUCY, STK10, ENSG00000250264, MRPS15, LZTFL1, RTF2, ECD, ZNF562, EMC3, ZNF48, AC022201.2, SLC25A20, MAPRE1, GINS3, INKA2, LINC01089, ST7-AS1, AC006116.6, ENSG00000266959, ATP5ME, ENSG00000276991, SCLT1, SERINC1,
AC044849.1, BCAN-AS2, ENSG00000280232, DDX46, ZNF202, ZNF219, AL139384.2, ENSG00000162840, ZNF266, IDH3G, MEMO1, WDR6, ENSG00000169093, ATG2B, NOAZFP, FRG1-DT, RIOX1, ENSG00000234076, BRWD3, SIRT2, CKAP5, ENSG00000268173, ZFAND4, RAB3C, UTP23,
PSPH, IPO5, DNAH11, EIF2A, PELI1, FBXO30, C4orf33, NOX5, ENSG00000272662, EIF3M, ECI1, AC005920.1, TPI1P2, SNORD60, TRMT13, TXNDC15, ILF3, PRKAB1, FASN, RCOR1, IMMP1L, MRPL28, PCGF1, ZKSCAN8, ZNF544,
AHNAK, ENSG00000231304, CDIN1, IFT22, WDFY1, STAP2, BAZ1A-AS1, AC123595.2, TROAP, ENSG00000280916, LRP12, ABCA3, SPART, LINC01664, ENSG00000228750, REPS1, WDR37, KBTBD4, POMT1, NR4A2, FAM199X, RPS6KA1, PIP4K2B, TMSB4XP4, PPP1R8,
TRIB3, DHX16, CHIT1, GPATCH4, AQP5, HCG25, PLEKHM3, ZNF407-AS1, ENSG00000257488, HSD17B8, BRSK2, ARID1A, PDLIM2, PHPT1, ENSG00000225727, RPS24, LOC124900322, LRRC47, ENSG00000267340, GNPNAT1, TMEM238, PI4K2A, ENSG00000224311, MIR3649, SCOC,
DCTN3, GTF2E1, CKLF, LIN37, FAM133GP, STK25, AC009126.1, RPS11, G3BP2, DIPK2A, ENSG00000267321, NCOA4, UQCC4, CDIPT, MED15, ENSG00000279522, MIX23, MIR4727, MYL11, COL16A1, CTCF, PML, UBXN7, FUT8, F10,
HEPH, BRMS1, NGDN, TBC1D31, WHR1, MCM8, DGAT2, CYFIP1, ZBTB21, SMIM14, TMEM128, TP53I3, MAP4K3, DNAJB13, WDR19, C1orf50, TICRR, AKAP13, ERCC8, RGS6, BRD8, RBM15-AS1, SLC25A16, THG1L, AC008522.1,
CYB561D2, RAB40B, TOPORS, STX5, EMSY, LINC00877, FAM174C, MIIP, ENSG00000280734, BARHL1, PTP4A1, BICRAL, AMDHD1, TNNT1, APOBEC3B, MSL3, SCAMP1-AS1, WWOX, NAPA, LINC02851, PIM1, CYP4F2, DIDO1, AL645608.1, MARVELD3,
PPM1H, KALRN, ENSG00000171570, MCRIP2, ENSG00000250299, ADPGK-AS1, ASNSD1, ZNF510, ZNF747, MLC1, HLA-F-AS1, NOP9, SRP9, SPRING1, ENSG00000260729, LETMD1, CRMP1, GLI1, MINDY2-DT, TTC6, SDHAF2, DRC10, RPL10P15, UAP1, MIR4512,
ENSG00000203709, ENSG00000257379, ENSG00000214106, ENSG00000278999, CRLF3, ENSG00000245526, NOC3L, DIO2, JMY, TRPC1, ZBED4, PLXDC1, MIR4999, MIRLET7I, TFDP2, LINC02532, PLPBP, SYBU, ZNF227, NBEAL1, PHF20, TECPR1, CCDC107, FBXO33, NCBP2L,
SNAPC5, KIFC3, QSOX2, CWC25, RPL28, KRT18, BMERB1, TSEN34, ENSG00000272752, RFC5, CUEDC2, USP3, ZBTB37, RPS6KB2, ARFGAP2, PKM, TNFAIP8, VTRNA1-1, CABP1, CPLANE2, DNAJB5-DT, PHOSPHO1, ARMH1, TPMT, IDI1,
CAND1, FTCDNL1, NPDC1, KCNAB2, CRACDL, RUVBL1, RAPGEF6, ATXN10, BRME1, COQ10A, IRF2BPL, MICOS13, PTPRA, HOMEZ, SERF2, TFG, UTP25, ANKRD40, LSM4, ZIM2, RALBP1, IFT74, CEP83-DT, EME1, FAM47E,
ENSG00000227492, IGLV9-49, CALHM5, AC008738.5, EIF4G3, STK33, CHAMP1, HCG20, MIR759, OSBP, ENSG00000262633, PHF5A, MYH9, SPRYD7, AC245014.3, WDR31, HSD17B14, DEDD2, PWWP2A, RAVER1, LOC101928093, PEX19, SENP8, CCDC167, RHOF,
CMTM6, FGD4, NDUFA10, ZFYVE27, CDIP1, ENSG00000267022, IQCH, ENSG00000274430, ENSG00000255507, LINC01149, ENSG00000277602, STUM, NAA60, ENSG00000231188, ATP6AP2, UFSP2, ENSG00000232104, PARVA, ENSG00000225259, KLC4, PICK1, SIKE1, LINC02800, DYNLT1, AL034548.1,
SPON2, C11orf71, PTCD1, DYNLT3, H2BC4, GYS1, ENSG00000257489, ENSG00000159216, SPRYD4, DDA1, HEBP2, ATP6V1G2-DDX39B, MGAT2, PSMD10, PPP2CA, ARMCX5, TMEM192, MIR181A2HG, SLC25A37, ATP5MC1, IPO4, CA11, USP33, SPINK5, BMAL1,
ENSG00000257327, ENSG00000100101, ENSG00000282682, DECR1, CALM1, ACKR2, NME1-NME2, RPRD2, AC021180.1, ZER1, ST13, BEST1, SNHG7, GOT1, ACD, STX5-DT, QARS1, DYNC2LI1, ATAT1, FOSB, SIK2, TEX264, ENSG00000227775, LOC124900886, LOC124900414,
SLC60A2-DT, TSSC4, ARMH3, ENSG00000205622, DNAH9, MTUS1, ABCD4, RPAIN, AC074286.1, Z98752.4, DCAF13, TRMT44, LYRM1, H4C2, ENSG00000228288, C19orf73, TMED8, MTX1, COG3, RABGGTB, AHI1, SETDB1, ATG4A, TIMM9, DLAT,
HEXA, ALG3, RNF41, TRMT1, AHI1-DT, H2AC14, UBE4B, SEC23B, MXD3, THAP2, RNU6-1309P, C9orf78, BRIP1, FO704657.1, BORCS8, LANCL1, CSNK1E, FRMD4B, CIB1, RWDD1, CHTF8, CREM, STK11, CD101-AS1, AC133550.3,
ANKRD10, ENSG00000266501, TRABD2B, SKIC8, ZNF700, NOP10, GCA, SNAI3-AS1, ZNF225, HEATR1, ENSG00000283590, IFI16, DAB2IP, PTGES3L-AARSD1, SHC4, AC091564.2, UQCRB, SLC7A6, ZNF75D, UBA1, ARHGAP29, TBCEL, RHBDD3, BCL2L2-PABPN1, PSMC2,
MRPL20, LINC00494, PLCH1, DYNLT4, SNHG31, USP54, ENSG00000258665, HACL2, LIX1L, C1GALT1C1, AC079907.1, DPH1, LAMC2, C20orf203, ASB7, CITED4, TAOK3, KCTD9, ZNF417, COX7A2, ZNF263, TG, ENSG00000242073, SPG21, LOC730098,
REC8, RNASE11, TMEM184A, RPL29, RASSF1-AS1, PACRG, ENSG00000254610, ACOT8, TNRC6B, R3HCC1, PDE6D, CD74, CREB3L1, CYSTM1, ENSG00000255254, BICRA, GOSR2, CLPP, JUN, ENSG00000260874, TGS1, LINC01844, FBXW9, OTUD5, FLVCR2,
RNF168, P4HA2, AL360182.2, CRBN, SMG7, MIR99AHG, ENSG00000267110, MLF2, ENSG00000259943, EYA3, SIX4, ZNF429, TPRG1L, TOR4A, PLEKHB2, SBF2-AS1, ORC2, ENSG00000265758, PIGC, SH2D6, PCCB, CHMP3, NRXN3, GNE, CTDSPL,
ALAD, UBN2, MIA, PPP2R2D, CCDC92B, MASP1, SENP3, KDM4D, GTF2IRD1, ZNF34, ITGA3, SLC9A6, GIN1, WAS, AC087190.2, DUSP11, TTC39A-AS1, H4C3, HLA-DOB, GSTCD, MVB12B, KLHL7, DDX49, CETN3, RGMB,
RPS9, LTBR, MYO9A, ATP6V1A, SARS2, TRMT11, TRAF3IP2-AS1, MIR3143, PHC3, FBXO36, ENSG00000227110, CDKAL1, AC020922.4, TUBB3, TXNL4A, PIK3C2A, RN7SL382P, FAM120A, GTPBP2, DPY19L3-DT, ATP13A1, CLOCK, RASIP1, CUL7, PGAP2,
CTNNA1-AS1, HOATZ, BLM, SGTA, PKMYT1, H2BC17, TPRN, DCAF17, H2BC9, PSMA5, SOCS7, STARD7, OSGIN2, FTCD, ANKRD42, FIBCD1, SPATA13, CCDC121, CRTC2, POLR3C, LINC01619, ATP6V0D1-DT, OSBPL3, CACNA2D1, LCA5,
HIBCH, ZSCAN16, SLC25A28, NME7, ENSG00000206417, DHDDS, RNF19A, TSLIG2, PCSK4, IPO9-AS1, CASP7, AP001437.1, ENSG00000258591, TMEM106C, CARD8, PRPF8, PLGRKT, RPS6KA5, FLACC1, RNU6-883P, GNL3, CHPF, LUCAT1, ETFDH, MAGOH-DT,
CBX5, TCP1, GDF15, SLC30A5, CGN, ZNF76, SYMPK, ENSG00000280295, TGILR, INTS6-AS1, ZNF706, SYCE2, IP6K2, NDUFC2, NT5DC3, LINC02541, MIR3661, OARD1, TMEM62, PCM1, ENSG00000254635, NCK1-DT, CKAP2, H3C11, VCF2,
DYNLL1, NUDT16L1, MRPL17, AC004241.4, TRIP13, CSKMT, PDE7A, NOSIP, AL592146.1, USP48, ZNF444, PPP2R5D, ENSG00000257512, PDXP, CRELD2, ENSG00000228393, RPRD1A, NABP2, DCUN1D4, KDM3B, TIMMDC1, ERN2, S100PBP, ENSG00000240328, NR2F2-AS1,
RFX5, MYDGF, LOC101927377, B2M, EIF3I, EPS8L1, CCNF, CDR2, LINC01426, MEX3B, CDKL4, PXK, YLPM1, RAB36, POLRMT, PNPLA8, ARID3B, GRM2, RSPH4A, LYSET, NUDT9, KLHL25, ENSG00000279450, ENSG00000228015, TRIP10,
HID1, MTHFD2, KIF23, PACRGL, ENSG00000282988, ADAMTS1, LOC101928053, AC118754.2, EI24, GARRE1, TCTA, HAVCR2, NDUFA6-DT, ANKRD9, NT5DC1, DNTTIP2, AL513320.1, U2SURP, CLCF1, NUDT2, EPRS1, PSMD1, DIAPH1, EXO1, ENSG00000228903,
TCEAL9, MRPL27, DMRT2, MIR638, DNAAF6, AC026202.2, AP2A2, EHD2, MPC1, ZFP64, TRAPPC5, ATP7B, ZNF564, ZFAND2B, TMEM33, GREB1L, RPS4Y1, ENSG00000257135, LENG9, NYAP1, ENSG00000216331, SBNO2, HAUS8, CAB39, DNM2,
CINP, SLC7A5, OXLD1, ENSG00000271361, TMEM14C, SPRY2, ENSG00000245694, AGPS, HYKK, CCDC149, NPR3, YWHAE, IKZF4, TRAK2, NISCH, ZNF629, LTBP4, ANKRD36B, EMC8, BCOR, MEF2D, ATP6V0CP3, SCIRT, CCAR1, LMBRD2,
TIPE2, RN7SKP175, UBE2F-SCLY, CTU1, SIPA1L3, BBS12, SPOP, RPL36AL, POLR1E, PIN4, MUS81, C2orf76, PXMP4, WDR46, ENSG00000268133, SNRK, ZNF268, ZNFX1, XPOT, ENSG00000256982, DSTYK, Z82244.2, LARP4, SEPTIN7P9, PIK3CA,
AC011481.1, GMNN, PSMB3, ADAM15, ODF2L, KIF4A, PET100, B3GLCT, SLC7A2, ZC3H15, SURF1, SLC12A8, MAGOHB, ASAH1, ENSG00000258704, GARIN5A, PRKAR2A-AS1, TOR1B, BCAM, TRIM45, RASAL1, ESRP1, EIF2S3, PFDN6, SEMA6A,
SPRED3, TDRKH-AS1, AC004917.1, CSMD1, C1RL, TMCO1, DDX11, ENSG00000257355, SF3A1, H3P3, VTRNA1-3, SPTBN4, GPR39, RF02164, LRRC23, HLA-F, LOC100505942, XKR9, LINC01134, VILL, MECR, NUP210, WDR53, GATC, BAHD1,
ENSG00000235159, ATP6V1G2, MALSU1, ENSG00000229291, URGCP, C1orf174, TIGD4, ROMO1, RPS21, RPL13, ENSG00000264488, NBPF12, TMEM109-DT, LOC124900430, ENSG00000279063, AC100778.3, EMX2, BBS1, TMEM150B, ZDHHC3, NFYC, BBS9, MVB12A, CAPG, SH2B3,
BRF2, CLK2, PNKP, KCTD5, ATP5F1E, COMMD7, ZNF473, MYBPC2, LINC02274, DDX56, DHODH, TADA3, BORCS7, RCC1, CWC15, ENSG00000235497, PXT1, MAST1, RSU1, ENSG00000267280, CSNK1D, RNF43, COX5B, CAPSL-DT, ANKRD11,
VWA5A, TCEANC, DNAJC19, CANX, CEP85, DMWD, CXXC1, MRPL44, AC003991.1, RAB30-DT, MIR3621, AL731577.2, POLR2J4, KMT2E, SNCAIP-AS3, ENSG00000272438, ID1, EXOSC3, B3GNT2, ZBTB17, SLC2A4RG, ZNF554, CCDC82, LINC02709, TSPYL2,
PER1, RGS5, AMD1, AL365295.1, LOC101928450, SAE1, RNF34, SFRP1, METTL2B, NFX1, SCAP, ING2, FAM174A, ENSG00000188223, HLTF, LTBP3, ZNF597, SMAD2, GNB1-DT, THUMPD3, TTLL5, LOC105377134, UBL3, BTBD9, ARL16,
ENSG00000253227, PSMC4, ENSG00000206145, TLE6, MOSPD2, IFT20, LBHD1, GAS2L3, TASOR2, AC068205.2, PYROXD2, RCAN1, CDC25A, SOX2-OT, FAM229B, ZNF274, FZR1, RBMS2, NFE2, VKORC1, HIF1AN, RNU1-2, GSK3B-DT, PHF13, GBA1LP,
ENSG00000142539, G2E3, RPA2, MIR210HG, FRG1, LSM7, LCMT1-AS1, PDCL3, AAR2, MBNL2, ENSG00000264920, RBM45, ARL14, KRAS, STARD13-AS, STRN4, SLTM, NAV2, AGBL5, DPP8, MCEE, ENSG00000255508, NSD2, ENSG00000257808, GPX8,
SSR2, RCAN3, DNAJC17, LOC124902769, CLK1, RCL1, ACAD11, ENSG00000276784, ZKSCAN5, LOC105372424, MORN1, SPOCD1, KIF1C, ALKBH3, ENSG00000251151, PEX3, HSPA8, PCF11, ZC2HC1A, RBMXL1, ENSG00000203441, GPN1, Y_RNA, CREB5, OTOA,
DMAC2, DALRD3, ZNF440, BCL2L1, SH3BP5L, ENSG00000250222, ENSG00000262304, CLTB, COG1, CDK1, MRPL11, DGCR8, AC073283.2, PLCXD2, MRPL16, ANKS1B, MEIS1, IL5RA, ATXN1L, ZNF487, MAP3K9-DT, CROCC2, AP001172.1, DHX29, ENSG00000254860,
PPP1R7, UCHL3, E2F7, TRIM21, ENSG00000232675, GPRC5B, ANG, CEBPA, MIR22HG, AL034374.1, LINC01572, ENGASE, NUFIP2, LRRC56, CSTF1, CDC40, LCN8, AMBRA1, OBSL1, ZNF19, ZNF768, TMEM184C, RPL10AP6, LINC02614, TP53INP2,
EGLN3, UROD, ZBTB22, YARS2, GADD45A, POU2F3, RNF26, HADH, ZNF8-ERVK3-1, KATNB1, SARAF, CDC42SE1, SQLE-DT, STAG1, ARL14EP, TMED5, RTN4, BTG1, CHN2, AGBL3, TMEM231, SAXO6, BUD31, EFR3B, KCNQ2,
HK2-DT, DDX1, ABHD6, FOXO4, MIR3177, ECE1, RNVU1-15, CENPK, ZC3H10, HLA-K, R3HDM2, POLR1HASP, PLEKHA8, ENSG00000256098, AL049780.2, NDUFB4, CALD1, LTB4R2, MIR4757, ENSG00000166272, AKAP8L, RAB31, YBX3, TSEN15, IFITM3,
LINC00853, LOC101926907, ASIC1, MLF1, ENSG00000249967, CCNH, AMPD3, SLC12A6, KRABD3, MINK1, VPS8, ZFAS1, KPNA7, NCAPH2, KLHL24, CDC37L1-DT, TRIQK, CCDC162P, SENP1, ENSG00000272677, COPS2, ARFRP1, TWF1, CEP152, ARPC4-TTLL3,
TIPE1, TLE3, RNF213-AS1, ENSG00000226220, LINC02104, CDK11B, RNF146, TTF2, MCMBP, TMEM218, LEMD3, SEPTIN2, VARS2, CUEDC1, EPM2AIP1, CCDC57, UBXN2A, ACOX1, RRP12, EFCAB13, LSG1, ZNF397, RUSF1, EDEM1, RBM19,
ENSG00000238166, HNRNPC, ZSCAN22, MED17, ERLIN2, KMO, CCNJL, NDUFA5, CHMP2A, RPS26P45, SKI, RAPH1, Z97653.1, DBT, FAU, ATP6AP1-DT, FEM1A, OTUD7B, AGR2, HSPA6, CFAP52, ENSG00000279407, RNF214, AMZ2, ADHFE1,
HNRNPH2, ZSCAN5A-AS1, YPEL3-DT, CCDC7, ELF3, SAP30BP, SUMO1, ATP9B, C12orf43, USP36, LPCAT4, ENSG00000260000, PES1, RPPH1, MINDY1, FSD1L, ABCA11P, ENSG00000267740, UEVLD, FAM13A, ENSG00000197099, ENSG00000273340, AC010327.5, TRAF6, ANKRD2,
CYB5D2, RNA5SP222, MRPL33, ATF7IP, ENSG00000186184, LINC02846, CFL2, BHLHE40-AS1, ENSG00000266969, MOSPD1, LCN15, CIZ1, CDK17, IQCH-AS1, FAM219A, HIF1A, BTD, PKD1L2, BCL9L, PPP2R2A, ODR4, TCTN3, PFAS, CEP295NL, ENSG00000256861,
STRC, LURAP1L-AS1, NUP214, GNAI3, IFI6, SCAMP5, CCNB2, HAAO, BTK, MIR4672, ALKBH4, ANP32E, ERCC1, CD82, YJU2, RNF7, TSFM, ENSG00000261215, PRR13, POLD1, EPHA2, ENSG00000256591, AC074032.1, PHF8, FRYL,
AC084346.1, TESK2, MIR3939, NOP16, ARGLU1, AC004231.3, PPP1R12C, WASHC5, MIR4449, SERPINI1, AL162591.2, EML6, RALGAPB, SLC44A1, SPRY4, CPB2-AS1, KDM6B, AL162171.1, ENSG00000224647, ENSG00000283549, TBC1D23, ZFHX3-AS1, POLR2C, PPRC1, XPNPEP1,
AC106791.2, AL513314.1, SIL1, RTTN, ACKR4, SPCS1, ATAD2B, CCDC47, CHAF1A, PASK, PSMA3-AS1, ENSG00000253582, AC132872.1, GMPPB, AKAP3, ARSG, VHL, AP001107.5, ATG2A, MAP2K2, STON2, PRRT3-AS1, LINC02944, USP22, GPR137,
NCEH1, ANXA2, EFL1, ZNF688, CDKL3, TAB1, DNASE1L3, RADX, HLTF-AS1, EBP, TLCD1, RSBN1L, ACVR1, SMNDC1, DNAJC3-DT, FAM228B, DNASE2, PSMB4, NUBPL, REXO1, FAM111A-DT, ENSG00000279140, LRWD1, ATP5MC3, SPC24,
HMG20B, DBP, LAP3, PDCD4, TANGO2, NCALD, DZIP1L, AC010654.1, UBR2, DDC, ADARB2, SFN, ATP6V0E2-AS1, API5, RBM7, LOC124900275, SF3B6, HTD2, ZNF449, STX16-NPEPL1, LINC01128, VTRNA1-2, ENSG00000251445, TXN2, KCNJ4,
PDAP1, CYB561, SNRPF-DT, ZNF354A, TPT1, LIPH, KLF6, TM7SF2, LINC00473, POLR1H, LACC1, TMEM126B, GRHL1, ENSG00000256950, UBE2F, SLC22A5, ALDOA, CORO7-PAM16, CEP70, CEP120, BMF, ENSG00000245322, LIAS, RTN4RL1, ASL,
UPP2, OSER1, NDUFS3, DIP2A, ENSG00000275038, RPL24, REPIN1, WIZ, WRAP73, STX18-AS1, MRPL50, ENSG00000223745, AC100788.1, AL080276.2, FAM222A, AL161937.1, SMCO4, ZW10, ENSG00000159239, ZNF703, MTMR4, MRPS34, ENSG00000269859, IL20RB, ENSG00000262879,
EID2B, TIGD3, MRPS23, PIK3AP1, LMLN, ENSG00000224467, SKIC3, NINJ1, PER3, COMTD1, LINC02611, LOXL3, TAF1B, SUGT1, SPSB3, GATAD2A, DNAJC1, H2BC8, LTO1, CHCHD2, SURF4, ENSG00000231909, ENSG00000269054, SKIL, PIGV,
APOO, RGS9BP, AP5M1, MRPL55, AC098934.4, MIR4466, ENSG00000277427, DLG1, VPS26C, TYW2, FAF1, TPI1, UBE2A, TOPBP1, SIX3, POLM, JOSD1, ELAVL1, ATP5MC2, GATA6, GNL1, MBD2, LINC02226, SURF2, AL139412.1,
ITFG1, OGDH, CSE1L, ATAD5, ISY1-RAB43, SLC38A6, EFNA4-EFNA3, NEK2-DT, EHD4, FER, FHL1, SLC6A6, ZNF362, EIF4B, HNRNPL, MYPN, PHB1, NDC1, CAPZA2, TMEM38A, EMX2OS, CDH24, PRDM10-DT, RN7SL525P, NPRL3,
ENSG00000261303, NALT1, PCYT1A, TAS1R1, NAT10, TAF13, ENSG00000227589, TCAF1, DLL1, TMEM59, VSNL1, SLC9B1, UBE2D2, FAM3C, DNAJA2, MSC-AS1, AC090791.1, CMPK1, GPHRB, RSRC1, RHPN1, TYW5, MRPS18B, ILK, DNAJA3,
TPD52L2, ZNF548, HLA-DOA, ATG9A, TRIT1, DEXI, ADRM1, SRD5A3-AS1, ENSG00000258380, ENSG00000245156, SACK1A, ZNF143, ENSG00000281010, RECQL, SMARCAL1, RPL18, CDC6, CETN2, PLIN5, ZNF169, AFTPH, ENSG00000238290, DIRC3, ZNF627, PTBP1,
CBR4, PPM1D, CTIF, ENSG00000064489, MIRLET7IHG, PMS2P4, GPRC5A, ZSWIM3, CASP4, ABCB6, MRPL20-AS1, SZT2, THAP6, AC144450.1, SEC22B, SCD, PDIA4, IFT172, DXO, BTRC, ESCO1, LOC105372165, PROSER3, FAR1, COX18,
ARPC4, TRIM46, HS1BP3, MOK, TRAPPC6A, DNMBP, ZNF775-AS1, MGST3, NWD1, SLAIN2, ENSG00000204685, TOGARAM2, FRRS1, TAF1D, RGS22, ZNF426-DT, HARS1, TMEM107, GRK2, TRCR1, ENSG00000272772, NRN1L, GRPR, PDXP-DT, WDR26,
MAP3K14, CSRNP2, KCNF1, TBX2, EVI5L, AL135905.1, HPCAL4, AC068389.2, WAC, SLC7A11, MAP3K3, MSH2, ZNF25, ENSG00000244560, GCHFR, FBXL9P, OIP5, SOX9, MEA1, TTLL9, SLC35B1, INTS7, SLC6A15, PNMA8A, AASS,
PTOV1-AS1, ENSG00000224321, RAET1L, RHPN1-AS1, ENSG00000245904, ACAD9, ENSG00000238221, GALNT6, DTL, ADD2, AC104653.2, ZNF556, GALNT12, RINT1, MRPS30, ZNF326, S100A4, BRK1, SMC4, MSH5, PSMD5, AL121944.1, IMPA1, SART3, ENSG00000269038,
WEE1, PLCG1, CBFA2T2, ALG9, STAU2-AS1, HAUS5, ENSG00000234476, ARTN, ZNF793-AS1, FHL1P1, ARHGAP1, AC026785.3, EMC1-AS1, ENSG00000256966, LOC100288637, H2AC7, ENSG00000225511, RANBP2, KCTD7, TRAJ1, RWDD3-DT, ZC3H4, AC022098.4, SET, TRIP12,
PRDM11, ENSG00000260342, LY6G5C, RAB3D, ENSG00000239523, MED8, NUMA1, CPED1, VGLL4, NOL4, MAPKAPK5, WDR11-DT, ABCB9, CAMLG, VPS54, LINC01271, STRADB, NT5C, BTN3A1, SUPT4H1, DNLZ, BBOX1, BMS1P1, TBX3, CTNNB1,
GRIK5, SLC26A2, STAG3L3, FEM1C, FNBP4, AZIN2, CLUL1, LYSMD4, SELENBP1, ADAM9, PRKCI, HK2, NELFE, C22orf39, LOC124904795, PLPP5, VPS4B, WRNIP1, TSPAN10, ZNF738, C16orf46-AS1, C7orf57, E2F1, WSB1, HNRNPLL,
RFC3, EPB41L4B, NDUFS4, ENSG00000224032, CDK5RAP3, VMA12, SRRM2, PIK3R2, SEC14L1, POLR2I, ABCA5, ZNF57, LINC03050, ZXDC, DAAM1, TNRC6C-AS1, ENSG00000228350, FAM86HP, ZNF687-AS1, ENSG00000197912, GALNT2, NME2, PALMD, GHET1, ENSG00000273129,
ENSG00000230695, CCDC61, MANF, DHX33, DNHD1, SEMA3B, ENSG00000272192, CCNL2, MBTPS2, MEF2A, TBC1D22B, AQR, VIRMA, CNN3, SPEF1, LINC01273, PTCD3, NSMCE1, MAT2B, HCP5, DHRS2, AAAS, MAD2L1, CDC50A, ORM1,
UBL7-DT, BTBD6, CFAP36, PTGES3L, AP3B1, ENSG00000249141, SNORD54, CPEB4, TUBGCP2, LOC105373496, TMEM165, CSF3R, PAIP1, UQCRFS1-DT, GIPC1, CFAP57, ZSWIM4, CDK5RAP2, NIP7, NCOA7, ENSG00000255790, AC011586.1, MYO5B, AC015819.2, SRXN1,
GREB1, MTPAP, LINC01251, CCNYL1, MKNK2, HLF, APRT, ZNF766, IRF9, NPY1R, ENSG00000272888, KXD1, PLEKHM1, LINC01074, ENSG00000282827, AL359710.1, ARFIP1, PPWD1, XPC, TNKS, NOL6, AC013394.1, ENSG00000228327, FOXRED1, ETF1,
ATP5IF1, SNHG11, MPPE1, DEAF1, ENSG00000265690, WBP2, AC091820.2, ELN-AS1, ENSG00000269307, SEC23IP, ADAM22, RPL11, RNASEH1, ENSG00000272273, COA6, ANKRD46, ASB1, TSC22D1, CA5BP1, SRGAP2, DNAJB11, BCAR1, ENSG00000163156, MTHFD2L, METTL13,
TRIM29, TSC1, OTX1, ENSG00000261459, AL365436.2, SNORC, ATP5F1B, CHKB, ZCWPW1, HDGF, ITPR1, ARHGAP33, GCLM, ACADSB, ESF1, PPAN, ENO1-AS1, VEZT, ENPP3, MRPL13, ACSL3, SCML1, GPR35, ENSG00000234690, ENSG00000274760,
COX14, CDC5L, ING4, DBR1, C19orf25, DDX10, MIR4522, LARS2, TPP1, NSA2, TTC33, MOB1A, PRPF18, AKR1E2, TLDC2, PAAF1, AL356441.1, LINC00896, ATOSA, SAP130, PPP2R5A, AC008895.1, LURAP1L, CHD3, APH1A,
NXT2, TTC8, HUWE1, SHARPIN, PRIM2, NUDCD2, PCNX3, ANGPTL7, PRECSIT, SNX1, DNAL1, AC093074.1, ZNF580, GAS1RR, CNTNAP2, LAMTOR4, POLR2G, TEX14, COG7, MARCHF2, HDGFL2, DACT3, STARD6, IGKV6D-41, CYTH2,
CYCS, PLD3, RNF212, CHRNE, FSTL3, IFNGR1, MSLN, IFT122, AL009181.1, LINC00886, C9orf43, TPX2, NUCLEOLIN, GNAS, GPT2, SPAG7, SPRYD3, IFI27L1, DHX9, ENSG00000263212, ENSG00000255663, MANBA, PGD, RUMY1, NDUFV1,
LARP4B, ACSF3, SNORD46, RPH3AL, H2BC26, GLT8D1, GTPBP6, CCDC90B, ZSCAN9, GABARAPL2, ENSG00000275688, CRYZL1, MED27, ENSG00000245281, DTX3, AOPEP, NUCB1, DUSP28, AC027045.2, NPHP3-AS1, YARS1, DNAJC28, LNC-LBCS, TRIM28, SRPX2,
HEBP1, AC026316.2, DDX55, LOC124904890, CORO1C, RASSF1, EIF1AY, ARHGEF1, MRPS31, RNF149, CCDC148, MED14, MIR6781, Z99572.1, ZBTB38, YDJC, PRMT5-DT, ELP4, SLC25A10, DDO, RHEB, FUZ, MAPK7, RNF181, ENSG00000227959,
MAGI1, TDRG1, AC012508.2, SOS1, UCHL5, CCDC62, PRKCSH, TFPT, URM1, LINC00680, HMMR, ENSG00000200084, SLBP, TASP1, ZNF343, CENPQ, UBTF, CSTPP1, P2RX5, HHAT, C19orf44, EIF1AX, VPS37D, NMRAL1, ENSG00000227702,
AC084082.1, AC137630.3, ID2-AS1, FYN, PRMT5, LINC01600, TARS2, THAP8, ZGPAT, AL590822.1, PLA2G4E-AS1, PDK2, SNX18, ENSG00000262691, METTL8, MRPL18, ZNF669, PHKG2, SNRPA, PIGO-AS1, ZNF574, AL353803.4, ENSG00000233396, MIR4458HG, ZNF143-AS1,
CCDC13-AS2, MAP1LC3B, ARHGAP27, STRAP, PNRC2, MGME1, HTT, MECOM, EXOSC7, EXOC1, STC2, POU4F1, UBAC1, ZNF106, ZDHHC17, TUT1, PTGR1, PTPN12, HSP90AB1, ENSG00000180385, AC083843.2, RPL32, CDC42EP3, ZNF691, INTU,
RBIS, AMN1, SLC25A24, B4GAT1, SLC25A25, MTMR14, LNX2, ENSG00000266904, TOMM40, ZFPM1, SAMTOR, ENSG00000229276, ENSG00000249572, GMFB, TMEM138, ENSG00000230091, PDE8A, COA3, INTS5, AC009320.1, ENSG00000226419, HNRNPUL2-BSCL2, HIC1, UPRT, WDR81,
RCE1, SREBF2, MCMDC2, NKAPD1, CUTC, ANKRD53, LOC124903852, ENSG00000270607, VPS26B, AC064807.3, GUCD1, RAP2A, RPL36A-HNRNPH2, BRF1, GRAMD1C, OLR1, DNAJC2, TFF1, TNRC6C, ING1, CUX1, ENSG00000124593, CFAP119, SEC31A, STIL,
PNKD, C2CD3, PBXIP1, ZNF785, NOS3, DHTKD1, ENSG00000259522, NPM1, ACTG1, GALE, TNPO3, TBL1X, UTP15, ADNP2, PRICKLE3, XTBD1, ENSG00000213160, CPSF1, XRCC1, PRKAG2, ENSG00000258691, ENSG00000186448, AP1M1, JOSD2, AC092143.2,
HYDIN, SORT1, LRRC41, PRDM4, IL40, SIRAL1, STRA6, GPS2, RAB11B, TEAD1, KDELR1, CD37, NFIA, PAPOLA, ENSG00000272146, BUB1, SEPTIN10, ZNF530, ENSG00000263682, TIMM50, DHX57, COQ6, SUPT7L, CNOT8, TRIM69,
SEPSECS, EWSR1, XPR1, ATP6V0D1, ENSG00000247199, DCLK3, CLASP2, SLC50A1, ARMC7, LRP2BP, LMBRD1, CCT2, SPOUT1, SQSTM1, ZNF341-AS1, SRSF3, KHK, FAR2-AS1, RN7SL446P, C5orf22, DCST2, C1orf105, AL020997.2, SLC45A4, ENSG00000269646,
ENSG00000247570, MINCR, ST3GAL2, PLA2G4C, UBB, TAF5L, MIR4754, ENSG00000260498, TRIM62, EEF2K, NDUFB7, EFCAB7, HMGN3, FAM174A-DT, ENSG00000259066, RCOR3, RBM4B, MYH10, ENSG00000263809, MCM6, CENPX, TOMM22, ECH1, RSL1D1, EEF1G,
LCLAT1, MAP3K11, PTMS, RPL5, JARID2, CDKN2C, LINC02209, TTC16, MMS22L, UBALD1, LOC100419928, SCN1A, NUP210L, MET, RPS14, RABL3, BAG5, BMS1, PROX1, ESR2, SENP2, AC091212.1, BBX, CEP44, POLB,
NIPSNAP2, JADE1, SLC22A16, ZNF623, LRRC37A3, SYNM, PTPN4, SIN3A, CLEC16A, HOXA5, ZNF324B, GNL2, ZC3H18, NEK10, KLF10, SCAF1, S100A11, DYNLRB1, DCAF15, SAXO2, MIR5694, HLA-L, SOX13, NEDD4, LONRF3,
MYL6B-AS1, STIP1, SLC4A7, MPC2, LINC01513, SIPA1, AL390066.1, SLC35E1, USP39, NDUFAF3, HELQ, MBP, KRABD5, EXOSC4, TRPC4AP, ENSG00000283515, ZFAND6, FMC1, NDUFS1, LDLR, LUZP1, CALU, RAD54B, ARRDC4, CCDC184,
FCGRT, PDSS2, MTA3, FASTKD2, MAVS, MRPS7, RN7SL418P, ZSWIM1, HSPA2, ZFP36L1, AIRIM, OBI1, TYW1B, MNT, PDHA1, RHBDF1, ENSG00000269546, EFHD2, BANP, ORAI3, SNORD12C, ATG4C, ZNF273, CYB561A3, IL11RA,
TXNRD1-AS1, CEP89, GRK6, FYTTD1, SMARCD1, AP3M2, SNHG19, TUFT1, TAF4B, BDNF, ENSG00000255073, STAT3, MPP2, PSAT1, PGK2, UNC93B1, HYOU1, ENSG00000214111, ENSG00000244668, ZXDA, NHERF1, PFKFB2, GTPBP3, PGRMC2, LLPH,
TTLL12, C16orf95-DT, NPR1, CYP27A1, CDK5RAP1, ATP8B3, SMKR1, RAB27A, HSPBAP1, RRP15, AC026191.1, MAP9, SUCO, DPM1, GCNT2, ANKRD37, NUP98, BCL6, TMEM170A, ZNF451, BAALC, QNG1, NUTM1, ZNHIT2, BRD9,
MIR7-3HG, INPP4B, GPCPD1, GBP2, COPS8-DT, NEK5, CFAP43, PRDX5, GALM, TMEM115, SPTY2D1, HBS1L, RND3, PIGO, ACBD4, AC009522.1, SLFN11, LOC105370024, POC1A, PIGT, SRGAP3, POP1, LINC01775, EFTUD2, LOC105370103,
OTUD3, SRRM2-AS1, CMTR1, RN7SL521P, AC117394.2, PAWR, ITGA5, TMTC4, ZFC3H1, DBNL, AJ003147.1, ABHD2, HSF2BP, ODC1, ENSG00000279035, LSM1, WDR76, IFT43, ENSG00000242770, TEFM, AC125494.1, CEP41, HERC5, STAT5A, ZNF182,
MRPS25, SOAT1, RDH5, PEX10, UHRF1, ADGRL4, SMPD2, CCNI, PMEPA1, CYP11A1, EIF4EBP2, NUP133, CBX4, RAB5A, GAR1, LINC01914, ATF6-DT, SMU1, RPGRIP1L, POMP, RSL24D1, CTDNEP1, AMIGO2, MAFA, ALKBH2,
LAMB3, EIF2B1, RAB6A, ENSG00000226659, LYSMD1, SRP19, NPAS1, CDK2, LOC100289230, NIFK-AS1, DAND5, ERVK3-1, ACP2, NAA38, AC211476.2, PSMB7, ZMYND19, YTHDC2, ABCC3, ENSG00000164393, SNORD55, ZNF692-DT, FDFT1, EHD1, CHLSN,
OGFOD2, FNTB, ENSG00000258620, ENSG00000220804, AKTIP, DNAJC9-AS1, RPL14, SPPL2B, C6orf89, IPO13, NDUFA2, NUSAP1, ANKRD34A, CASP9, ZNF519, MRPL34, ADD3-AS1, SLC16A13, PIK3R1, UPP2-IT1, EMC10, TARBP2, CSTF3-DT, ENSG00000279539, DNAI3,
FRAT1, RPS5, UBA5, Z97192.1, TTC1, IFT38, RNF31, SNHG28, CEP85L, ZNF205, C11orf68, ASPM, MKRN3, GINS4, PDIK1L, CXADR, CLCN4, NDUFS7, SDK2, MDC1, PRRC2C, KANSL2, AP003031.1, ENSG00000224427, STX3,
METTL26, ENSG00000270177, CARS2, FOXN3, SIX2, H2AC16, DMXL2, AC090948.2, ENSG00000196301, PCID2, TSPAN33, RBM47, DCAF5, COX8A, ENSG00000111671, TBL3, TSLIG3C, MNX1, HFM1, TRBV14, EEF1A1P23, ENSG00000188459, GPR137C, RAP2B, HLA-DRA,
PRUNE1, CELF6, LOC124902108, ENSG00000267986, TCEA2, ENSA, SAT1, RAD1, AC134772.1, PPIG, MTTP, ENSG00000197943, NAPG, EXOSC6, LSS, UBAP1, SUN1, LINC01547, PTPDC1, OXCT1, FASTKD3, CSNK1A1, ZSWIM7, GPR156, BTN2A3P,
MGAT4B, PYROXD1, UBFD1, OSTM1, EHMT2, INKA1, MIGA2, HSD17B7, PRKCH, GPHN, CNTN3, TNFAIP1, RNU6-490P, TRIAP1, NUP88, EPOR, HSPA1L, ABHD17A, ENSG00000260650, ENSG00000276805, ASCC3, DSP, ESM1, RPS4X, PHGDH,
AARS1, TCFL5, AP000944.1, C1QTNF6, ATP5MJ, GART, LRRC36, STXBP3, ESS2, H2AC21, RBM15B, RAD54L, CRKL, PRORSD1P, ARHGAP18, ARID4A, DPY19L3, COPS5, RRM2, EXOC5, ENSG00000239539, GOLGA7, TOB1, USP32, TMEM160,
BUB3, CCDC174, LINC00479, LINC02458, RABGGTA, FANCM, EEPD1, ENSG00000269476, MTARC1, RPS12, USP31, ENSG00000139323, TRAPPC1, NNMT, BANF1, SPATA7, TANGO6, PIK3R3, TSPYL1, RN7SKP152, JPT2, MBNL1, RPUSD4, DPP9, JUND,
MRPS17, WDR18, RNU7-27P, SNRNP25, TOR3A, ENSG00000226239, EARS2, SLC16A6, ATP6V0B, BCL2L2, WDR89, NDOR1, TIMM22, EMC7, ZNF653, RPL4, FCSK, PIP5K1A, FMNL3, NUP42, NLRX1, AC114956.1, SLC22A11, ENSG00000261553, PRR3,
AHCYL1, ABRAXAS2, H2AZ2, TMEM51, MARK1, ANKRA2, GORASP1, SLC71A3P, ISG20L2, TXNDC17, RPL41, TUBA1A, TMEM256, TRIM39, ELF2, ZNF891, FGGY, AP2B1, VRK3, AASDH, XAB2, OCIAD1, ELOA-AS1, NAE1, GPC3,
TBC1D2, EDEM2, ENSG00000279135, RUBCN, TDRKH, LRRC45, GTF3C5, PPP1R12B, ENSG00000278013, ZNF737, PSMD12, HLA-DPB1, XPNPEP3, LMTK1, IGHV1-14, MRPS16, GTPBP4, MB, CIC, UBE2Q1, AC124067.4, MTO1, FBXW11, CEP126, CDK11A
